Curated Gene Ontology annotations of one organism
Evidence codes: IDA direct assay

glycosyltransferase activity (molecular function, GO:0016757)
- pglB (Undecaprenyl-diphosphooligosaccharide--protein glycotransferase): enables, IDA PMID:21677752

magnesium ion binding (molecular function, GO:0000287)
- pglB: enables, IDA PMID:21677752

protein N-linked glycosylation (biological process, GO:0006487)
- pglB: involved in, IDA PMID:21677752

Organism: Campylobacter lari RM2100
